Transcription factor: MECP2 (methyl-CpG binding protein 2)
Species: Homo sapiens
Database: ChEA3 tissue library, urinary
Content: genes co-expressed with the factor in samples of this tissue

Co-expressed genes (300):
MDM4 PEX26 PROSER3 GABPB2 C15orf40 PBOV1 RP5-961K14.2 OPA3 FBXL20 ZNF445 EIF3EP2 SPRYD4 NOL9 TRPV1 NRDE2 TRIM73 AGO3 YWHAQP5 CHST12 GATD1 ZBTB25 WDR73 RP11-1348G14.1 SLC35E3 NCBP3
RPP14 ZNF713 KIAA1958 EXOSC6 SETDB2 KCNJ14 SAMD4B HIF1AN TRMT10B HEMK1 ZNF90P3 IRGQ FAM131A CYB561A3 TSPAN10 KRT8P29 LAT2 RP11-333E13.4 AP1M1 ZNF70 ARPIN PLA2G2C METTL2B ING5 CA5A
ANKLE2 VTI1BP4 FBXL18 ZNF766 TBXA2R PCSK7 RP11-266I3.1 PNLIPP1 AC010287.1 ORAI2 OR1AB1P HEATR9 AC074019.2 SPATA21 MTND4P30 ARIH1 CATSPERD RSPH3 RP11-229P13.2 GATAD1 C9orf85 ZBTB8A BTBD18 YIPF4 RP5-859M6.1
RP11-9E13.4 CABP4 RP11-449H3.1 FLCN STKLD1 NEK9 TYW5 AC009967.3 NBR2 AC110926.4 RP11-34P1.1 FUT2BP IBA57 TAF8 LRIG2 ZNF891 ZNF557 TRIM72 DAPK2 RPL21P135 ZNF382 EPN1 TNFRSF9 TRAPPC2 RP11-1016B18.1
PSPN POLR2J3 FCAR RPL7AP2 MYL10 ST3GAL2 MED28 SCAND2P MSS51 VHLL AP006285.1 AP006285.2 TVP23C TAS2R3 MORN3 KLHDC4 RPS6KA5 ARHGAP42P5 AL360294.1 PRKN RP11-606M12.1 AC068044.1 HMGB1P39 TMEM192 DZANK1
AC111200.2 TLCD2 TSLIG3C DDX17 POMT2 ATXN2 EXD1 AP3S2 TMPRSS7 MILR1 PRR27 AC005176.2 GREB1 DEPDC4 TUBGCP4 COG8 IZUMO1 RPL7AP65 HMGB1P8 AC016712.1 VENTXP4 AL354828.2 GP1BA RBM28 LRRC36
ZNF789 AKR1D1 LA16C-431H6.6 GMEB1 RSPH10B2 PLCXD1 AC092933.4 AMD1P4 SAR1B RP13-130D24.1 MPV17L INPP5B AC083899.1 ATP6V0A2 CCL16 SSU72 GCNA GPN2 TOR1AIP2 ZDHHC24 ZNF7 LINC02210 ZNF419 ZNF383 DUSP28
AL353898.1 SRMP2 EEF1A1P40 PRAM1 RAD54L2 CBFA2T2 RILPL1 CTD-2245F17.3 PRXL2C SPATA31C1 STMND1 AP5S1 SLC36A3 PCBD2 RBM23 NLRC3 CCDC38 ZIM3 RPL10AP1 TTLL10 RPS6P20 GFI1B SLC25A16 ZNF431 NT5DC3
PDCD6IPP2 DNAJC5B SPACA7 ZNF483 FANCD2OS MAPKAPK5 CACNA1A TM2D1 IDO2 LY6G5B GTF2IRD2 LY6G5C UBE2L5 PDILT HSCB SAMD11P1 ARHGAP42P4 KLHL33 IGHVII-20-3 RP11-648O15.1 MTND2P12 KAT7 ABC7-42404400C24.1 PMCHL1 MARCHF9
RP11-430G17.1 FCRL2 RP1-296G17.3 IL40 RP11-444E17.6 KIF18B USP4 NPAP1P2 SCAMP4 GPR12 FAM177A1 UBE2Q2P2 HSPA8P3 AC073551.1 DCAF4L1 VTI1A CTD-2547L16.3 SMAD2 BPIFB5P CELA2A HMGB3P21 EPB41L4A COX6B1P3 ZBTB8B HINFP
CTD-2192J16.17 KCNK6 RP11-347J14.4 TRIM41 RP11-286N22.8 FLJ42102 RP11-58A11.2 NPAP1P3 TMC1 RP11-597G23.1 GEMIN6 SPIB MTPAP FTLP10 DRC8 IZUMO2 PHC3 PUS1 VPS53 ETF1P2 CRX RP11-294O2.1 PNLIPRP1 RPS20P22 RP4-701O16.5
AC108925.1 RP13-198D9.4 GOSR1 C2orf80 SH2D3A KLK10 METTL21A CTD-2522E6.4 HERC2 RP11-452G18.1 CA6 ZNF101 TSLIG1 CSF2RA ZNF716 ADGRD2 ART3 ITGB1BP2 DSTYK DNM1P38 FBXW2 RP11-820K3.3 RAD51D TCEANC ESCO1
